# Silicosis

Organism: Homo sapiens
Source: Harmonizome dataset HuGE Navigator Gene-Phenotype Associations
Set type: phenotype
Association: gene-phenotype associations by automated GWAS curation
Measurement: genetic association by text-mining

A pneumoconiosis that is an inflammation and scarring of the uper lobes of the lungs causing nodular lesions resulting from inhalation of silica, quartz or slate particles. (Human Disease Ontology, DOID_10325)

Genes (27):
HLA-DPB1, IL10, MMP2, EGF, HLA-DQB1, TGFB1, CXCR2, TNF, TNFRSF1B, IL1A, GSTP1, IL18, NFKB1, IL4, IL1RN, ACE, FAS, NOS2, HLA-DRB1, ATM, FASLG, IL12B, SLC11A1, CXCL8, IL1B,
IL11RA, MMP3
